Regulator: TOE1 (target of EGR1, exonuclease)
Species: Homo sapiens
Database: RegNetwork

Targets (11):
- ABCF3 (ATP binding cassette subfamily F member 3)
- AP2A1 (adaptor related protein complex 2 subunit alpha 1)
- APLP1 (amyloid beta precursor like protein 1)
- CA12 (carbonic anhydrase 12)
- RAB40C (RAB40C, member RAS oncogene family)
- RPS3A (ribosomal protein S3A)
- SH3GL3 (SH3 domain containing GRB2 like 3, endophilin A3)
- SQSTM1 (sequestosome 1)
- SUMO1 (small ubiquitin like modifier 1)
- TOE1 (target of EGR1, exonuclease)
- UNC13B (unc-13 homolog B)
